# RNA ligase (GTP) activity

Organism: Pseudomonas aeruginosa PAO1
Source: Gene Ontology annotations
Aspect: molecular function
Evidence codes: IBA biological aspect of ancestor; IEA electronic annotation

Catalysis of the joining of an RNA with 3'-phosphate or 2',3'-cyclic-phosphate ends to an RNA with 5'-hydroxy ends according to either (i) a 3'-end 3'-phospho-ribonucleotide-RNA + a 5'-end dephospho-ribonucleoside-RNA + GTP = a ribonucleotidyl-ribonucleotide-RNA + diphosphate + GMP; or (ii) a 3'-end 2',3'-cyclophospho-ribonucleotide-RNA + a 5'-end dephospho-ribonucleoside-RNA + GTP + H2O = a ribonucleotidyl-ribonucleotide-RNA + diphosphate + GMP + H+.

Genes annotated directly (2):
- PA4583 (hypothetical protein): enables, IEA
- PA5471 (hypothetical protein): enables, IEA; IBA

Identifier: GO:0170057
Synonyms: 3'-phosphate/5'-hydroxy nucleic acid ligase activity
Parent terms: is a RNA ligase activity
